Phenotype: inviable after spore germination with normal, septated germ tube morphology
Species: Schizosaccharomyces pombe
Database: PomBase single-locus phenotype annotations
Description: A phenotype in which a spore germinates to produce a normal germ tube, and undergoes septation, but does not go on to form a viable dividing cell.
Identifier: FYPO:0000312
Synonyms: inviable following spore germination with normal, septated germ tube morphology; inviable germinated spore with normal, septated germ tube morphology; lethal after spore germination with normal, septated germ tube morphology
Parent terms: is a inviable after spore germination, without cell division, with normal germ tube morphology

Genes whose perturbation gives this phenotype (1):
- lsh1 (protein Lhs1): lsh1delta (deletion, microscopy) PMID:23697806
